microRNA set: response to magnesium ion (GO:0032026)
Species: Rattus norvegicus
Database: miEAA, GO Annotations indirect mature

microRNAs (4):
- rno-miR-16-5p
- rno-miR-26b-5p
- rno-miR-322-5p
- rno-miR-34a-5p
